Organism: Homo sapiens
Source: Gene Ontology annotations
Aspect: biological process
Evidence codes: IEA electronic annotation; ISS sequence or structural similarity

Genes annotated directly (4):
- LPCAT3 (lysophosphatidylcholine acyltransferase 3): involved in, ISS; IEA
- CYP8B1 (cytochrome P450 family 8 subfamily B member 1): involved in, ISS
- ENPP7 (ectonucleotide pyrophosphatase/phosphodiesterase 7): involved in, ISS; IEA
- SOAT2 (sterol O-acyltransferase 2): involved in, IEA

GO term: positive regulation of intestinal cholesterol absorption
Any process that activates or increases the frequency, rate or extent of uptake of cholesterol into the blood by absorption from the intestine.
Identifier: GO:0045797
Synonyms: up regulation of cholesterol absorption; up-regulation of cholesterol absorption; upregulation of cholesterol absorption
Parent terms: is a regulation of intestinal cholesterol absorption; is a positive regulation of intestinal lipid absorption
Regulates: positively regulates intestinal cholesterol absorption
